Organism: Sus scrofa
Source: Gene Ontology annotations
Aspect: molecular function
Evidence codes: IBA biological aspect of ancestor; IEA electronic annotation

Genes annotated directly (4):
- ANO3 (anoctamin 3): enables, IBA; IEA
- ANO4 (anoctamin 4): enables, IBA
- ATG9A (autophagy related 9A): enables, IBA
- ATG9B (autophagy related 9B): enables, IBA

Genes annotated directly: enables, IEA (5):
- TMEM41B (transmembrane protein 41B)
- XKR8 (XK related 8)
- CLPTM1L (CLPTM1 like)
- SERINC5 (serine incorporator 5)
- TMEM63B (transmembrane protein 63B)

Genes annotated directly: enables, IEA; IBA (4):
PLSCR1, PLSCR3, PLSCR4, PLSCR5

GO term: phospholipid scramblase activity
Catalysis of the movement of phospholipids from one membrane bilayer leaflet to the other, by an ATP-independent mechanism.
Identifier: GO:0017128
Parent terms: is a intramembrane lipid carrier activity
